# CENPBD1 (CENPB DNA-binding domain containing 1, pseudogene)

Organism: Homo sapiens
Source: ChEA3 tissue library, lymphatic
Content: genes co-expressed with the factor in samples of this tissue

Co-expressed genes (300):
RP3-461F17.3, ULK4P2, RP11-453E17.3, SRP54-AS1, GCSHP3, PAIP2, SYNJ2BP-COX16, RP11-23J9.7, C16orf82, AC004381.8, PFN1P3, TSTD3P, PPP1R2P1, MRPL35P3, CCDC196, AC016582.2, RP11-50E11.2, RP11-104G3.2, RNY4P13, RP11-27I1.4, XX-FW81066F1.2, BMS1P4, RP11-23J9.6, RP11-402G3.3, ALX3,
VMA12, CST13P, RPL23AP87, GPR79P, RP11-505K9.4, STRIP1, RP11-382B18.5, RP11-756A22.7, ABHD16A, CXorf51B, SMURF2P1, RPS21P4, TUBA3C, XXBAC-BPG32J3.20, CSPG4P5, RP11-458D21.5, GLUD1P2, CATSPERZ, ANKRD18CP, RP11-407P15.1, CTD-2666L21.1, AC092651.1, AC000095.12, RP11-84A14.6, SEC22B,
LINC00674, SCAMP1, RP13-33H18.1, ST3GAL1P1, TRGV1, AC010547.9, GOLGA8M, AC009120.3, NOL12, RP11-55J15.2, RP11-1223D19.1, INHCAP, BEND3P1, CH17-270A2.2, PDZK1P1, RP11-262H14.11, KCTD11, SUGT1P1, PPP1R2B, OR5BK1P, DEFB109D, PIGBOS1, RP11-69H7.2, PKD1L3, BMS1,
RP5-937E21.8, HSFY2, RP11-403I13.9, TRPC5OS, RP11-111F5.5, C6orf47, RP11-403I13.4, ZBTB45P1, H2BC1, SERGEF, RBBP4P2, RP11-690I21.3, GS1-259H13.13, RP11-343C2.9, NUPR2, ESRRAP2, VPS11, OVCA2, MGAT2, ADAM7, RPL23AP53, CCDC150P1, RP11-574E24.3, TSSK1B, ADAM20P1,
LRRC37BP1, BMS1P7, TPTE, ATE1OSP, AC093642.5, PFN1P6, PPP1R2, PSPC1P1, HCG27, AC005779.2, POLDIP2, AF011889.5, AC096579.13, NBDY, ZDHHC4, CCDC192, RFX4, RP1-37E16.12, ANKRD20A5P, RP11-402G3.5, CSPG4P11, PDPK2P, MDP1, RP3-511B24.5, PFN1P4,
CD99P1, RPL23AP34, ALG1L2, ZFP90, LA16C-306E5.2, RP11-795F19.5, AC007272.3, ADRB3, INCA1, SEPTIN14P19, MRPL46, ARMH4, WASHC2EP, PTCHD3P1, DCP1A, RP11-343C2.7, LRRC7, NSFL1C, SLC30A5, RP11-369J21.13, SMIM2, RP11-141C7.2, KCNJ13, RP11-108M9.5, GPN1,
GNRHR, EAF1, RP11-123K3.4, BEND3P3, ZCCHC18, RP11-249L12.1, HCG22, FAM187A, SULT1A2, CCDC180, SUGT1P3, RP11-128B16.5, PFN1P8, MRPL36, ZNF518A, MRPS31P4, RP11-894J14.5, TMEM191A, CEP164P1, OR2C3, OR7E47P, AC007875.2, TPTE2P2, CASP8AP2, NKX6-2,
RP11-236F9.2, CSNK1G1, PRM2, RNASE11, RP11-322N21.2, RP11-697N18.3, RP11-495P10.10, TZMP1, RP13-210D15.9, E2F4, SNUPN, RP11-74M13.5, CTD-2547E10.6, PDPK1, TAS2R1, NR2E3, AC010980.2, TMEM191C, ULK4P1, PDXDC1, CCDC197, SPNS1, CTD-2313N18.7, RP11-392E22.5, RP11-763B22.3,
TUBA3E, CH17-478G19.2, CYP4F25P, ZNF322, ROCK1, CHMP4A, RP1-172N19.1, NBPF1, CR848007.2, CSPG4P10, POLR1HASP, EIF4ENIF1, ZNF629, MIPEPP3, SRA1, RP11-353N4.5, ATG101, GS1-600G8.4, ERVMER34-1, PGBD4P3, PRSS51, REP15, H3P4, ZC3H10, MISFA,
RP11-6B6.3, PARGP1, UBXN8, RP3-465N24.5, RP11-303G3.6, RP11-77K12.5, GFOD3P, CDIPTOSP, DEFB109B, FER1L5, SUGT1, FADD, ENPP7P1, RP4-614O4.11, C10orf143, NBPF5P, UBE2Q2P1, RP11-145E5.5, INSL6, RP1-302G2.5, ZNF705EP, RP11-295P9.13, ERICH6, RP11-244E17.1, NAA60,
CCDC200, BP-2171C21.2, IFT70B, AC025263.3, RP11-43F13.1, AC068279.3, TBC1D14, YTHDF3, CT83, RPL23AP1, ZNRF2P2, PARG, AC023908.1, BMS1P3, FAM236A, RP11-73B2.6, CTB-161M19.2, AC213203.1, WASHC2FP, THTPA, GHRL, ZBTB45, AAMDC, CFAP99, EXO5,
TMEM191B, PDXDC2P, FAM238A, PIK3R6, AP005242.1, RP11-885B4.2, TRIM26BP, DCAF8L2, ZNF550, FIGNL2, LINC00680, HAPSTR1, RAB3A, GLUD1P3, NKAPP1, RAB1B, RP11-6L6.2, RP13-512J5.1, RP11-266K4.1, OR2A1, C1QTNF9B, BMS1P2, LBX2, RBM4B, RP11-15H20.8
